Organism: Homo sapiens
Source: ChEA3 tissue library, all tissues
Content: genes co-expressed with the factor in samples of this tissue

Co-expressed genes (300):
IL21, SMG1P5, AC125232.1, TRAV24, RP11-608O8.2, ZDHHC20, TBC1D4, PPP4R2, NR4A3, ZFY, SMC6, URI1, PNN, EIF4B, TRBV7-8, STAG1, SMG1P2, CHSY1, WAPL, PAXBP1, IPO7, TRIP12, DHX15, FBXL3, DHX9,
LETM1P2, XPO1, TOPBP1, NAA50, TPT1, PHF10, SETD2, SMC4, TMPO, ANAPC1, NUP153, ZFP91, LRPPRC, OSTCP8, PDS5A, CCND2, ABCE1, TASOR2, HERC5, SPO11, CCNT1, UBR5, IL4, TAF4B, UBA2,
DDX21, AC092651.1, EEF1G, SUZ12, XPOT, EIF3B, CNOT1, CSDE1, WDR46, PTPN11, ZC3H11A, PABPC1, RBM26, ARHGAP11A, DCAF4L1, EIF3E, STT3B, EIF2A, RLIM, EIF3A, JOSD1, PRPF4, AGFG1, RBM27, TRAPPC8,
BUB1, ESYT2, DDX23, USP24, U2SURP, CBX3, PTP4A2, GSPT1, NIPBL, ETF1, RNF169, HNRNPU, SMC2, ATAD2, UHMK1, ATP11B, RPL9P8, PRKDC, RPL4, PUS7L, EEIG2, SFPQ, NRAS, PPP4R3A, FAM91A1,
TRIM33, RANBP2, CAPRIN1, ZNF664, TM9SF3, CLTC, LMNB1, SRSF1, GNPNAT1, KPNB1, USP7, TNPO1, RNF113B, UBP1, ACTR2, PABPC4, RBM12, STRN, DOCK11, TRAPPC10, C18orf63, ICE1, DYRK1A, BLTP2, NUP98,
GNA13, TCF20, BNIP2, NUP205, SHCBP1L, YBX1, RAD23B, UGGT1, CKAP5, MTDH, RAF1, ALG13, NCAPD2, EIF5, DENND11, SYCP1, NSD2, AC004381.6, PANK3, SP1, SP3, DDX55, PGAM1P10, SPATA22, PPP1CC,
SLC7A5P1, CEP55, MYB, SYNCRIP, CD2AP, BAZ1B, PHF8, HEATR1, RPL29P28, JADE3, IPO5, USP34, KIF11, MAJIN, HNRNPAB, HNRNPA3, EID3, EEF1A1, ARL5A, CLPTM1L, TSPYL6, NUFIP2, OPA1, GPBP1L1, THOC1,
UBE3C, STAT5B, NEMP1, MATR3, MIB1, TMEM123, MED13, ANKRD17, MED13L, AGPS, CHD4, RFX7, PPP4R3B, PSMA8, BMS1, CAMSAP1, SERBP1, TDRD5, CUL3, PICALM, ZNF644, LBR, TFDP1, MTFR1, NUP58,
TDRD6, KDM3B, ANKRD27, USP1, RBBP8, ZNF318, CEP120, PLLP, ELK4, DMXL1, NOP14, PPP6R3, WDR26, ERBIN, FAM120A, SLK, PM20D2, PLK4, UBE2Q1, RBM3, PTBP3, ASXL1, CHML, AHCTF1, CSE1L,
GFI1, UNC119B, SLC71A2, TRMT2B, IL7R, OSBPL8, SPCS3, MTPN, CEP85, USP47, ENTR1, NPM1P13, CDK6, APPL1, RIMBP3C, RAD51AP2, DDX42, ASPM, PRADC1P1, DEK, SLC38A1, ANLN, TOP2B, HSPA9, IKZF1,
ECT2, MTA2, UBA5, NBN, NCAPG2, RAD21, MBNL1, CEP350, CBFB, HNRNPL, ZNF367, HDGF, NOLC1, CANX, MAPRE1, CEP192, SSRP1, DKC1, NOC3L, SERP1, UBE3A, CD164, INSR, AFG3L2, C14orf39,
BRIP1, TPX2, KIFC1, SUPT16H, MLKL, PRPF40A, WASHC5, FBXO4, GID8, UBTF, RPLP0, CCNY, ZNF24, RP11-296A16.1, MEX3C, RP11-181C21.4, BMI1, COPS2, FAM168B, CDCA2, INCENP, PBK, TFRC, UBE2J1, EMB

Transcription factor: THAP12 (THAP domain containing 12)
